NCI-H146
Homo sapiens, Harmonizome dataset Klijn et al., Nat. Biotechnol., 2015 Cell Line Gene Mutation Profiles

Small cell lung cancer cell line. (BRENDA Tissue and Enzyme Source Ontology, BTO_0003024)

Set type: cell line
Association: gene-cell line associations by mutation of gene in cell line
Measurement: single nucleotide polymorphism by microarray

Genes (106):
IWS1 PIH1D2 ESPL1 SIRT1 CADM2 RIMBP2 GGA3 AHDC1 UNC80 MYT1L USP46 SYNM MAPK7 REPIN1 USP44 KCNK10 ZFYVE26 CPNE3 HDAC10 BRD10 DGKZ UNC119 PLOD3 PNPLA7 PAH
KMT2B RNF122 KNL1 IER5 TRIM24 TBC1D24 RAB11FIP2 IRS4 HS6ST1 RBM14 CPSF2 CLDN10 OTOGL RANBP6 KAT6A RNF141 MTERF1 POLK USP49 COL22A1 CHST1 SREBF2 PIK3CB CASKIN1 CASZ1
TSHZ1 BRIP1 RB1 CNTN5 RESF1 AK9 NCAPD3 NDUFB11 CDC42BPG CLPB TTC21B PRP4K ZNF717 CRABP1 ADGRL3 NRXN1 MICU3 KCNA5 PRICKLE2 GSTZ1 NALCN CRTC2 SUGT1 MAPT WDR33
ZNF267 EIF2AK3 ZNF134 ZNF205 CCDC88B CYFIP1 SF3B2 LAMA3 KMT2D MAMDC4 SLC5A12 SEMA3G CHD8 ERICH3 FNBP1 TUSC3 RTTN SIL1 ZNF768 GLB1L3 CSMD3 FGFR4 ACSL6 CDK5RAP2 DOCK1
LRRIQ4 GLMN C11orf68 MYO3A UNC50 CCNT1
